SLC7A11-AS1 (Homo sapiens): relations recorded in curated interaction databases

SLC7A11-AS1 interacts with BTRC (BioGRID) [PMID 32036249].